Set: PMC10363146-41598 2023 38681 MOESM1 ESM.pdf-338-NR4A3 NR4A3
Species: Homo sapiens
Database: Enrichr library Rummagene transcription factors
Study: PMC10363146
Set type: gene sets mined from supplementary tables of open-access papers
Resource: https://rummagene.com/

Genes (25):
ADAMTS9, CXCL1, CXCL2, CXCL3, DDX3X, DUSP14, DUSP6, ETF1, GFOD2, GPR135, ICAM1, IRAK2, LMNA, LMTK1, LRCH1, MAT2A, NUAK2, PNP, POLR1C, PRPF4, SERPINB8, TAL1, TRIM40, URB2, ZFP36
